Set: Dilated Glomerular Capillary MP:0011509
Species: Mus musculus
Database: Enrichr library MGI Mammalian Phenotype Level 4 2024
Set type: genes associated with a phenotype
Resource: http://www.informatics.jax.org/

Genes (9):
- Nphs2 (nephrosis 2, podocin)
- Pdgfb (platelet derived growth factor subunit B)
- Foxc2 (forkhead box C2)
- Crim1 (cysteine rich transmembrane BMP regulator 1)
- Col4a1 (collagen, type IV, alpha 1)
- Col4a5 (collagen, type IV, alpha 5)
- Fbln1 (fibulin 1)
- Itga3 (integrin alpha 3)
- Apoe (apolipoprotein E)
